# Nkx6-2 (NK6 homeobox 2)

Organism: Mus musculus
Source: RegNetwork

Targets (3):
- Tox3 (TOX high mobility group box family member 3)
- Hnf1a (HNF1 homeobox A)
- Sertad1 (SERTA domain containing 1)
